PSG4 (Homo sapiens): relations recorded in curated interaction databases

PSG4 interacts with GAL3ST1 (IntAct/BioGRID) [PMID 26186194, 28514442]; NLGN3 (IntAct/BioGRID) [PMID 25464930]; PSG1 (IntAct/BioGRID) [PMID 28514442]; PSG11 (IntAct/BioGRID) [PMID 26186194, 28514442, 33961781]; PSG3 (BioGRID) [PMID 33961781]; PSG8 (IntAct/BioGRID) [PMID 28514442, 33961781].